Organism: Homo sapiens
Source: DisGeNET, all sources
Class: Sign or Symptom

Score 0.3 or more (1):
- MECP2 (methyl-CpG binding protein 2)

Score 0.1 to 0.3 (227):
SGCE, CSTB, PSEN1, PRRT2, PRNP, ADCY5, APP, KCNC1, KIF5A, POLG, SLC2A1, TAF1, KCNQ2, NEU1, PRKCG, PSEN2, ATXN2, SCN1A, SCN2A, SCN8A, SLC1A2, SNCA, STXBP1, TBP, TH,
NKX2-1, NOL3, GOSR2, FARS2, AFG3L2, ANO3, NHLRC1, AARS1, ADAR, ADRA2B, ADSL, AMT, ASAH1, ATM, ATP6V1A, CACNA1A, CACNA1B, CACNA1E, SCARB2, CHD2, CLCN4, TPP1, CLN3, CLN5, CLTC,
CTNND2, CYP27A1, DAB1, DDC, DNM1, ATN1, EEF1A2, CLN8, FGF12, GABRB2, GABRB3, GABRG2, GAMT, GBA1, GCSH, GLDC, GLRA1, GLRB, GNAO1, GNAQ, GRIA3, GRIN1, GRIN2A, GRIN2B, GRIN2D,
HTT, HLA-DQB1, HMGCL, KCNA1, KCNA2, KCNB1, KCNC3, KCND3, KCNQ3, MRE11, MT-ATP6, MT-TF, MT-TI, MT-TK, MT-TL1, MT-TP, NAGA, NDUFV1, NEUROD2, NTRK2, SERPINI1, PIGA, PODXL, PPP3CA, PPT1,
MAPK10, PSAP, PTS, PURA, QDPR, SC5D, SCN3A, SDHA, SDHD, ST3GAL3, SLC6A1, SMS, SORL1, SPTAN1, CDKL5, CNTN2, TCF20, TSPYL1, TYROBP, XPA, YWHAG, USP7, EPM2A, NUP214, AP3B2,
PLA2G6, CASK, CTSF, SYNGAP1, SYNJ1, ST3GAL5, PIGQ, SLC6A5, ZNHIT3, PIGL, DNAJC6, AP5Z1, GPHN, ABCA7, TOMM40, MTHFS, STAMBP, CNPY3, CERS1, CPLX1, LIAS, PLPBP, PNKP, CNKSR2, TRAK1,
KIF1B, NFASC, PLCB1, DENND5A, CUX2, SZT2, ATP13A2, NUP62, FRRS1L, CIZ1, FBXO7, NDUFAF3, PARS2, NECAP1, CHMP2B, HIBCH, BSCL2, CYFIP2, PGAP2, PSAT1, MECR, TRAPPC12, GLRX5, PIGP, ACTL6B,
WWOX, TREM2, CLN6, MTPAP, PNPO, VPS13D, FOXRED1, POMGNT1, PIGV, CCDC88A, NGLY1, TWNK, PRDM8, COQ8A, TBC1D24, GUF1, IRF2BPL, ARV1, SLC52A2, TMEM231, CARS2, KCTD17, SLC25A22, UBA5, DHDDS,
DNAJC5, CLPB, TRIM8, COG8, PIGO, LMNB2, ATAD1, PIGY, SLC25A46, RFT1, PGAP3, SLC52A3, TOE1, EFHC1, NUS1, GLYCTK, SIK1, ARX, C9orf72, PHACTR1, TSEN54, PIGW, SLC13A5, HCN1, SAMD12,
SDHAF1, ST20-MTHFS

Score below 0.1, mostly text-mined (37):
- APOE (apolipoprotein E)
- CYP2D6 (cytochrome P450 family 2 subfamily D member 6 (gene/pseudogene))
- TOR1A (torsin family 1 member A)
- GCH1 (GTP cyclohydrolase 1)
- ATP1A3 (ATPase Na+/K+ transporting subunit alpha 3)
- BRCA2 (BRCA2 DNA repair associated)
- CAMK2A (calcium/calmodulin dependent protein kinase II alpha)
- CYP2C19 (cytochrome P450 family 2 subfamily C member 19)
- DCX (doublecortin)
- IL6 (interleukin 6)
- IL10 (interleukin 10)
- LEP (leptin)
- LY6E (lymphocyte antigen 6 family member E)
- MAPT (microtubule associated protein tau)
- PIK3C2A (phosphatidylinositol-4-phosphate 3-kinase catalytic subunit type 2 alpha)
- RASA2 (RAS p21 protein activator 2)
- TCN2 (transcobalamin 2)
- TPO (thyroid peroxidase)
- UCN (urocortin)
- AAAS (aladin WD repeat nucleoporin)
- PRKRA (protein activator of interferon induced protein kinase EIF2AK2)
- POLR1C (RNA polymerase I and III subunit C)
- MARCHF6 (membrane associated ring-CH-type finger 6)
- SLC27A4 (solute carrier family 27 member 4)
- SETX (senataxin)
- CNTNAP2 (contactin associated protein 2)
- REM1 (RRAD and GEM like GTPase 1)
- ISYNA1 (inositol-3-phosphate synthase 1)
- RMND1 (required for meiotic nuclear division 1 homolog)
- SLC7A10 (solute carrier family 7 member 10)
- FLAD1 (flavin adenine dinucleotide synthetase 1)
- PRICKLE1 (prickle planar cell polarity protein 1)
- ZBTB38 (zinc finger and BTB domain containing 38)
- MFSD8 (major facilitator superfamily domain containing 8)
- TMEM240 (transmembrane protein 240)
- COL6A4P1 (collagen type VI alpha 4 pseudogene 1)
- FAME3

Disease: Myoclonus
UMLS: C0027066
